# plasma membrane bounded cell projection

Organism: Xenopus laevis
Source: Gene Ontology annotations
Aspect: cellular component
Further genes annotated only to more specific terms: 671
Evidence codes: IEA electronic annotation

A prolongation or process extending from a cell and that is bounded by plasma membrane, e.g. a cilium, lamellipodium, or axon.

Genes annotated directly: located in, IEA (55):
- anks4b.L (ankyrin repeat and sterile alpha motif domain containing 4B L homeolog)
- apc.L (adenomatous polyposis coli L homeolog)
- apc.S (adenomatous polyposis coli S homeolog)
- apc2.L (adenomatosis polyposis coli 2 L homeolog)
- arhgap1.L (Rho GTPase activating protein 1 L homeolog)
- arhgap1.S (Rho GTPase activating protein 1 S homeolog)
- ctnna1.L (catenin alpha 1 L homeolog)
- ctnna1.S (catenin alpha 1 S homeolog)
- dll4.L (delta-like 4 L homeolog)
- dmd.1.L (dystrophin, gene 1 L homeolog)
- dpysl2.L (dihydropyrimidinase like 2 L homeolog)
- dpysl2.S (dihydropyrimidinase like 2 S homeolog)
- drd1.L (dopamine receptor D1 L homeolog)
- drd1.S (dopamine receptor D1 S homeolog)
- drd1c.L (D(1C) dopamine receptor L homeolog)
- drd1c.S (D(1C) dopamine receptor S homeolog)
- drd5.L (dopamine receptor D5 L homeolog)
- drd5.S (dopamine receptor D5 S homeolog)
- eps8l2.L (EPS8-like 2 L homeolog)
- eps8l2.S (EPS8-like 2 S homeolog)
- hdac6.L (histone deacetylase 6 L homeolog)
- ift46.S (intraflagellar transport 46 S homeolog)
- inpp5j.L (inositol polyphosphate-5-phosphatase J L homeolog)
- iqgap1.L (IQ motif containing GTPase activating protein 1 L homeolog)
- iqgap1.S (IQ motif containing GTPase activating protein 1 S homeolog)
- iqgap2.L (IQ motif containing GTPase activating protein 2 L homeolog)
- iqgap2.S (IQ motif containing GTPase activating protein 2 S homeolog)
- iqgap3.L (IQ motif containing GTPase activating protein 3 L homeolog)
- notch2.L (notch 2 L homeolog)
- plxnd1.L (plexin D1 L homeolog)
- plxnd1.S (plexin D1 S homeolog)
- ppp1r9a.L (protein phosphatase 1 regulatory subunit 9A L homeolog)
- ppp1r9a.S (protein phosphatase 1 regulatory subunit 9A S homeolog)
- ppp1r9al.L (protein phosphatase 1 regulatory subunit 9A like L homeolog)
- ppp1r9al.S (protein phosphatase 1 regulatory subunit 9A like S homeolog)
- ppp1r9b.L (protein phosphatase 1 regulatory subunit 9B L homeolog)
- ppp1r9b.S (protein phosphatase 1 regulatory subunit 9B S homeolog)
- pqbp1.L (polyglutamine binding protein 1 L homeolog)
- pqbp1.S (polyglutamine binding protein 1 S homeolog)
- prkaa1.L (protein kinase, AMP-activated, alpha 1 catalytic subunit L homeolog)
- prkaa2.L (protein kinase, AMP-activated, alpha 2 catalytic subunit L homeolog)
- prkaa2.S (protein kinase, AMP-activated, alpha 2 catalytic subunit S homeolog)
- pten.L (phosphatase and tensin homolog L homeolog)
- pten.S (phosphatase and tensin homolog S homeolog)
- smo.L (smoothened, frizzled class receptor L homeolog)
- smo.S (smoothened, frizzled class receptor S homeolog)
- sned1.L (sushi, nidogen and EGF-like domains 1 L homeolog)
- spef1.L (sperm flagellar 1 L homeolog)
- spef1.S (sperm flagellar 1 S homeolog)
- stx3.L (syntaxin 3 L homeolog)
- ush1g.L (Usher syndrome 1G (autosomal recessive) L homeolog)
- ush1g.S (Usher syndrome 1G (autosomal recessive) S homeolog)
- utrn.L (utrophin L homeolog)
- vamp7.L (vesicle associated membrane protein 7 L homeolog)
- vamp7.S (vesicle associated membrane protein 7 S homeolog)

Identifier: GO:0120025
Parent terms: is a cell projection
Child terms with annotated genes: ruffle (52); uropod (5); cilium (278); lamellipodium (78); pseudopodium (3); cell projection membrane (86); bleb (3); neuron projection (311); glial cell projection (2); actin-based cell projection (97)
